GO term: intermembrane lipid transporter complex
Species: Canis lupus familiaris
Database: Gene Ontology annotations
Description: A protein complex that mediates the transport of lipids between membranes, in which a lipid molecule or molecules is transferred through an aqueous phase from the outer leaflet of a donor membrane to the outer leaflet of an acceptor membrane.
Identifier: GO:7770015
Parent terms: is a transporter complex
Aspect: cellular component
Evidence codes: IEA electronic annotation

Genes annotated directly: part of, IEA (4):
OSBPL10, OSBPL11, OSBPL5, OSBPL9
